Organism: Caenorhabditis elegans
Source: Alliance of Genome Resources disease annotations
Evidence codes: IEA electronic annotation

Associated genes (4):
- let-721 (Electron transfer flavoprotein-ubiquinone oxidoreductase, mitochondrial): implicated via orthology, IEA based on ETFDH (Hsa), Etf-QO (Dme), etfdh (Dre)
- etfa-1 (putative electron transfer flavoprotein subunit alpha, mitochondrial): implicated via orthology, IEA based on ETFA (Hsa), etfa (Dre)
- slc-25A32 (Mitochondrial folate transporter/carrier): implicated via orthology, IEA based on FLX1 (Sce)
- etfb-1 (Electron transfer flavoprotein subunit beta): implicated via orthology, IEA based on ETFB (Hsa)

Disease: multiple acyl-CoA dehydrogenase deficiency
An inherited metabolic disorder characterized by the body's inability to break down proteins and fats to produce energy. It is a disorder of fatty acid, amino acid, and choline metabolism and has an autosomal recessive inheritance pattern. It has material basis in mutations in the ETFA, ETFB and ETFDH genes. It presents three clinical phenotypes: a neonatal-onset form with congenital anomalies (type I), a neonatal-onset form without congenital anomalies (type II), and a late-onset form (type III). The neonatal-onset forms are usually fatal.
Identifier: DOID:0060358
Synonyms: Electron Transfer Flavoprotein Deficiency; electron transfer flavoprotein ubiquinone oxidoreductase deficiency; ETHYLMALONIC-ADIPICACIDURIA; Ethylmalonic Adipic Aciduria; Ethylmalonic-Adipic Acidurias; MADD
Parent terms: is a mitochondrial metabolism disease; is a amino acid metabolic disorder
